microRNA set: regulation of synaptic membrane adhesion (GO:0099179)
Species: Homo sapiens
Database: miEAA, GO Annotations indirect mature

microRNAs (14):
hsa-miR-1237-3p, hsa-miR-18a-3p, hsa-miR-1913, hsa-miR-210-3p, hsa-miR-3189-5p, hsa-miR-324-3p, hsa-miR-4727-5p, hsa-miR-4758-3p, hsa-miR-5001-3p, hsa-miR-5699-5p, hsa-miR-6738-3p, hsa-miR-6793-3p, hsa-miR-8064, hsa-miR-8485
